protein maturation (GO:0051604)
Saccharomyces cerevisiae, YeastEnrichr library GO Biological Process 2018

Set type: genes annotated to a Gene Ontology biological process

Genes (40):
- NFU1 (Nfu1p)
- KEX2 (kexin KEX2)
- ISA1 (Fe-binding Fe/S cluster assembly protein ISA1)
- SSY5 (Ssy5p)
- BOL3 (Bol3p)
- POP5 (RNA-binding protein POP5)
- LIP5 (lipoate synthase)
- CSF1 (Csf1p)
- MAS2 (mitochondrial-processing protease subunit alpha)
- DFG16 (Dfg16p)
- AIM22 (putative lipoate--protein ligase)
- LIP2 (lipoyl(octanoyl) transferase LIP2)
- DAP2 (dipeptidyl aminopeptidase)
- STE24 (zinc metalloprotease)
- MAP2 (methionine aminopeptidase)
- RIM13 (Rim13p)
- COX20 (Cox20p)
- RAM2 (bifunctional protein farnesyltransferase/protein geranylgeranyltransferase)
- RIM8 (Rim8p)
- MAP1 (methionine aminopeptidase MAP1)
- RIM20 (Rim20p)
- MET18 (Met18p)
- SAT4 (serine/threonine protein kinase SAT4)
- COR1 (ubiquinol--cytochrome-c reductase subunit COR1)
- ICP55 (aminopeptidase)
- HSP60 (chaperone ATPase HSP60)
- HSP82 (Hsp90 family chaperone HSP82)
- QCR2 (ubiquinol--cytochrome-c reductase subunit 2)
- MAS1 (mitochondrial processing peptidase)
- ATG19 (Atg19p)
- STE14 (protein-S-isoprenylcysteine carboxyl O-methyltransferase)
- PBN1 (Pbn1p)
- YME1 (i-AAA protease YME1)
- YPS1 (aspartyl protease)
- STE13 (Ste13p)
- IBA57 (Iba57p)
- BOL1 (Bol1p)
- SSQ1 (Hsp70 family ATPase SSQ1)
- GCV3 (glycine decarboxylase subunit H)
- ISA2 (Isa2p)
